Set: BICR18 UPPER AERODIGESTIVE TRACT
Species: Homo sapiens
Database: Enrichr library Cancer Cell Line Encyclopedia
Set type: genes highly expressed in a cancer cell line relative to other lines
Resource: https://portals.broadinstitute.org/ccle/home

Genes (100):
A2ML1 A4GALT ADAM23 ADH7 ALOX12 AMDHD1 AMN ANKRD26P3 BCCIP BRINP3 CALB1 CAPNS2 CBY2 CERS3 CFAP157 DGCR5 DNAH3 DUOXA1 EIF4E2 ESRG FADD FAS-AS1 FAT2 FCN3 FGF10
FOLH1 FOXB1 FSHB GAPVD1 GBP6 GJB6 GLE1 GPIHBP1 GSTA1 H19 HTR2C IGHMBP2 IL20RB IL36RN IQCF1 IRX4 JAKMIP3 KRT13 KRT5 KRT6A KRT77 LOC100506577 LOC100507239 LOC100507240 LOC100507299
LOC157381 LRRC8A LTO1 MAPKAP1 MED27 MRPS22 MYOZ1 NMRAL2P NPBWR1 OIT3 OR7A5 OXGR1 PAK3 PANX2 PCDH19 PDCL PI3 PKP1 PLAAT2 PLK5 PPFIA1 PPP2R2D PRNT PRRC2B PSPN
RAB14 RTP5 S1PR5 SDR9C7 SENP2 SETX SLC2A9 SLC7A8 SNORD8 SOST SOSTDC1 SPRR1A SPRR3 SRGAP3 SUCLA2 TMEM174 TPCN2 TRUB2 WFDC9 ZBTB12 ZBTB26 ZBTB34 ZBTB43 ZER1 ZNF750
